Parabuthus granulatus: curated Gene Ontology annotations
Source: UniProt-GOA
Evidence codes: EXP inferred from experiment; IDA direct assay

extracellular region (cellular component, GO:0005576)
- B7SNV8 (Toxin Pg8): located in, EXP PMID:19233226
- P0C5F1 (Kurtoxin-like II): located in, EXP PMID:12459175
- P0C5F0 (Kurtoxin-like I): located in, EXP PMID:12459175
- Q6WGI9 (Potassium channel toxin alpha-KTx 11.3): located in, IDA PMID:14561751

potassium channel inhibitor activity (molecular function, GO:0019870)
- Q6WGI9: enables, IDA PMID:14561751

toxin activity (molecular function, GO:0090729)
- Q6WGI9: enables, IDA PMID:14561751

venom-mediated inhibition of voltage-gated potassium channel activity (biological process, GO:0044562)
- Q6WGI9: involved in, IDA in interaction with taxon 8353 PMID:14561751
